Organism: Caenorhabditis elegans
Source: WormEnrichr library GO Molecular Function AutoRIF Predicted zscore
Set type: genes predicted for the term from their co-expression with genes already linked to it

Genes (200):
Y49A10A.2 asd-1 let-418 swsn-1 hrpr-1 unc-84 T26C12.3 F28H6.4 hel-1 Y79H2A.3 epc-1 bet-2 set-26 C07D10.5 cec-5 cdc-25.2 F54D5.5 cdl-1 jhdm-1 F46H5.4 rbr-2 dpy-21 mig-14 hcp-6 ctr-9
dpy-28 isw-1 dpy-22 lsy-2 lsy-12 pcmd-1 lam-3 tol-1 pole-1 cfz-2 pqn-41 swsn-7 chd-1 mig-38 F53H1.4 epg-7 mix-1 C35E7.5 nsy-1 W05H9.2 unc-71 bath-9 taf-3 rgr-1 C52B9.8
ddr-2 ten-1 mab-20 citk-1 mbk-2 syd-2 pbrm-1 nono-1 sam-10 hmr-1 atg-2 chdp-1 snrp-200 daf-1 adr-1 tres-1 gei-8 rad-54.L2 smc-3 sop-2 EEED8.15 lin-12 citk-2 prp-8 cdc-14
spc-1 ZK154.5 C17E4.20 atm-1 ceh-58 lin-15B ssl-1 sdc-1 fbxc-51 wnk-1 mcd-1 mep-1 zen-4 ccar-1 mel-11 dpy-26 grdn-1 nrd-1 spr-4 kle-2 trr-1 ubr-5 lin-13 bltp-2 ric-8
xnp-1 lin-38 chd-7 set-19 let-765 baz-2 C06B8.7 swan-1 coh-1 gei-4 ceh-86 taf-1 ebax-1 efl-1 lrp-2 cdh-4 jmjd-2 ani-1 F16B12.6 sma-1 chd-3 swsn-4 dip-2 cam-1 bet-1
efn-4 capg-1 pop-1 set-16 C01G6.3 attf-2 vab-1 sax-3 mec-8 cht-1 dpy-27 lin-66 cnt-2 top-1 spat-3 F13C5.2 sdc-3 gei-6 noca-1 pqn-87 evl-14 F44F1.6 ZK1053.4 igcm-3 T22B7.4
rig-4 let-19 eya-1 cls-3 din-1 tam-1 pkn-1 top-2 F14B4.1 ubc-3 epg-2 pqe-1 edc-4 hrpa-1 htz-1 xpo-1 pxd-1 unc-40 hlh-2 let-526 afd-1 crb-1 egl-27 F53B3.5 smk-1
inx-3 F31A3.5 mtm-3 ama-1 spt-5 nrde-3 emb-5 mcm-7 cec-8 T09B4.5 sur-2 cbp-1 scc-3 F12F6.1 hmp-1 pqn-80 src-1 alg-2 pqn-65 smrd-1 sftb-1 ztf-11 unc-37 phf-10 sdn-1

Set: histone demethylase activity (H3-K27 specific) (GO:0071558)
